# positive regulation of alpha-beta T cell differentiation (GO:0046638)

Organism: Rattus norvegicus
Source: miEAA, GO Annotations indirect mature

microRNAs (3):
rno-miR-133a-5p, rno-miR-141-3p, rno-miR-542-3p
